RHOXF2B (Rhox homeobox family member 2B)
Homo sapiens, ChEA3 tissue library, circulatory

Content: genes co-expressed with the factor in samples of this tissue

Co-expressed genes (300):
RP11-628J14.1 CPEB1 AC004386.4 SLC17A8 SLC4A1 TBR1 DLX6 AC091493.1 DPP6 HTATSF1P1 CICP27 GCM1 FKBP9P1 SLITRK1 OPRK1 PAQR7 LRRC4C RP11-613H2.2 CRB1 NMD3 AC013470.8 PLAG1 KLLN KAT7 EYA1
RP11-154D6.2 NEK8 GGT6 PAN3 CACNA1E LCMT2 ADAM29 KLHDC7A FABP5P3 AARS1P1 ABC12-47043100G14.2 ABHD17AP7 AC003958.6 AC004062.2 AC004866.1 AC005040.3 AC005042.1 AC005176.1 AC005176.3 AC005178.1 AC005626.3 AC005741.2 AC005777.3 AC005794.1 AC006070.12
AC006133.7 AC006328.1 AC006328.9 AC006335.10 AC006390.4 AC006499.9 AC007115.3 AC007322.1 AC007322.3 AC007322.5 AC007742.3 AC007967.2 AC007967.4 AC008622.1 AC008641.1 AC008984.7 AC009161.1 LINC03052 AC009237.6 AC009477.7 AC009480.4 AC009491.1 AC009892.2 AC009947.5 AC009969.1
AC010086.5 AC010141.1 AC010141.6 AC010141.8 AC010154.2 AC010518.2 AC010518.3 AC011233.2 AC011380.1 AC012005.2 AC012075.1 AC012363.1 AC013410.2 AC013442.1 AC015818.6 AC016734.1 AC018696.4 AC018880.1 AC018902.1 AC019185.3 AC022210.1 AC023274.4 AC023274.6 AC024082.3 AC026449.1
AC027124.2 AC027124.3 AC053503.2 AC055866.1 AC062016.3 AC063956.1 AC063956.2 AC068287.1 AC069499.1 AC073130.2 AC073464.6 AC078974.2 AC087499.8 AC087651.1 AC090955.5 AC091069.1 AC091304.1 AC092170.1 AC092601.1 AC092628.3 AC097463.2 AC097499.2 AC098784.1 AC103563.3 AC103563.6
AC104581.1 AC105009.1 AC106901.1 AC112719.1 AC114755.2 AC126407.1 AC127391.3 AC133104.2 AC136616.3 AC137675.1 AC138623.1 AC171558.2 ADAM20P3 AF196972.10 AF228730.5 AF238380.8 AGPAT5P1 AL031601.4 AL049872.1 AL135842.1 AL138751.1 AL158839.1 AL162426.1 AL356135.1 AL591704.7
AL645922.1 AP000244.11 AP000350.8 AP000567.27 AP000648.3 AP000705.6 AP000859.4 AP001506.1 AP001888.1 AP006294.2 AP1B1P2 APOOP3 ARAFP1 ARAFP2 ARAFP3 ARL2BPP7 ARL2BPP8 ARL5AP1 ATP5MC1P8 ATP6V0E1P4 B3GNT2P1 BCRP9 BNIP3P31 BOD1P2 BOLA3P1
BPY2DP BRD9P1 BRK1P2 BRWD1P1 BRWD1P2 BTBD7P2 BTG4P1 BUB1P1 C1QL1P1 CDRT15P5 C2orf69P4 CALML5 CDY12P CDY13P CDY14P CDY15P CDY17P CDY19P CDY1B CDY23P CDY2B CDY5P CDY8P CDY9P CEND1P1
CFTRP3 CH17-132F21.4 CH17-184J24.2 CH17-184J24.3 CH17-184J24.4 CH17-184J24.5 CH17-212P11.6 CH17-212P11.8 CH17-220P3.1 CH17-220P3.2 CH17-220P3.3 CH17-223I5.1 CH17-223I5.10 CH17-223I5.7 CH17-333M13.2 CH17-60O17.6 CHEK2P3 CHEK2P4 CLUHP2 COX6CP8 CR753845.1 CR759815.1 CR847794.1 CRIP1P1 CRYGEP
CRYGGP CST11 CST9LP2 CSTP1 CT45A8 CT45A9 CT476828.1 CT476828.10 CT476828.11 CT476828.12 CT476828.13 CT476828.14 CT476828.15 CT476828.16 CT476828.17 CT476828.18 CT476828.19 CT476828.2 CT476828.22 CT476828.23 CT476828.24 CT476828.25 CT476828.3 CT476828.4 CT476828.6
CT476828.7 CT476828.8 CT476828.9 CT47A1 CT47A10 CT47A2 CT47A3 CT47A4 CT47A5 CT47A6 CT47A7 CT47A8 CT47A9 CTA-21C21.1 CTA-415G2.2 CTB-47B8.4 CTB-60E11.12 CTB-83J4.3 CTC-233O10.1 CTC-258N23.3 CTC-281M20.3 CTC-394G3.1 CTC-457E21.4 CTC-457E21.7 CTC-550B14.10
CTC-575C13.3 CTC-661I16.2 CTD-2008P7.7 CTD-2031P19.4 CTD-2054H24.1 CTD-2057D4.2 CTD-2132H18.3 CTD-2132H18.5 CTD-2151A2.2 CTD-2151A2.3 CTD-2151L9.2 CTD-2194M22.1 CTD-2197M16.1 CTD-2267G17.2 CTD-2302A16.2 CTD-2331H12.9 CTD-2335L22.6 CTD-2356P16.6 CTD-2358C21.2 CTD-2533K21.1 CTD-2535P7.2 CTD-2537L20.1 CTD-2538G9.3 CTD-2564P9.3 CTD-2616J11.15
